microRNA set: phosphatidylinositol dephosphorylation (GO:0046856)
Species: Mus musculus
Database: miEAA, GO Annotations indirect mature

microRNAs (70):
mmu-let-7b-5p, mmu-miR-129-5p, mmu-miR-130a-3p, mmu-miR-130b-3p, mmu-miR-139-5p, mmu-miR-141-3p, mmu-miR-144-3p, mmu-miR-148a-3p, mmu-miR-149-5p, mmu-miR-152-3p, mmu-miR-15a-5p, mmu-miR-17-5p, mmu-miR-181a-5p, mmu-miR-18a-5p, mmu-miR-190a-5p, mmu-miR-19a-3p, mmu-miR-19b-3p, mmu-miR-200a-3p, mmu-miR-205-5p, mmu-miR-20a-5p, mmu-miR-214-3p, mmu-miR-216a-5p, mmu-miR-217-5p, mmu-miR-21a-5p, mmu-miR-223-3p,
mmu-miR-23a-5p, mmu-miR-26a-5p, mmu-miR-26b-5p, mmu-miR-297a-5p, mmu-miR-301a-3p, mmu-miR-301b-3p, mmu-miR-3075-5p, mmu-miR-3082-5p, mmu-miR-30e-5p, mmu-miR-324-3p, mmu-miR-335-3p, mmu-miR-338-3p, mmu-miR-340-5p, mmu-miR-344d-3p, mmu-miR-344e-3p, mmu-miR-3473a, mmu-miR-34b-5p, mmu-miR-362-5p, mmu-miR-365-3p, mmu-miR-369-3p, mmu-miR-374b-5p, mmu-miR-3962, mmu-miR-410-3p, mmu-miR-466f-5p, mmu-miR-466h-5p,
mmu-miR-466j, mmu-miR-466m-5p, mmu-miR-466q, mmu-miR-486a-5p, mmu-miR-494-3p, mmu-miR-499-5p, mmu-miR-5101, mmu-miR-5135, mmu-miR-568, mmu-miR-665-3p, mmu-miR-669m-5p, mmu-miR-669n, mmu-miR-673-3p, mmu-miR-687, mmu-miR-696, mmu-miR-706, mmu-miR-709, mmu-miR-721, mmu-miR-758-3p, mmu-miR-9-5p
